Gene set: PMC9868212-CTM2-13-e1175-s006.xlsx-TableS9-Table S9 Up-regulated Genes Of HSCs In CB Naïve Compared With mPB Naïve CS-SRGs
Species: Homo sapiens
Database: Enrichr library Rummagene signatures
Study: PMC9868212
Set type: gene sets mined from supplementary tables of open-access papers
Resource: https://rummagene.com/

Labelled up (542):
COX5A, RPS26P11, CD48, ACTB, MZB1, LTA4H, CD34, ECH1, HNRNPA1L3, PRSS2, SUMO2, FARSA, UBL5, LAMTOR1, USP11, BRK1, XRCC5, PET100, CORO1A, ARMH1, FMC1, CD69, USP10, SLC25A5, PEDS1-UBE2V1,
AKR1B1, PFKL, NOG, HLA-DRB1, ZNF146, TMEM14DP, HSPE1, RPS14, HMGN2, CHST13, YIPF3, TPI1, PHB1, SRP14, DUT, SNRPE, DSTN, RPS23, TTC1, GNAI1, NAA38, ALDH9A1, NME1, ARPC3, PRDX2,
DGLUCY, MCM2, MRPL52, RBIS, CALM2, DDX1, DPY30, EIF1AX, ANAPC13, NDUFA13, MRPL22, CAVIN2, LBHD1, COPS6, STOML2, PPWD1, PYHIN1, CCDC50, GTF2I, ATP5MJ, EIF3F, SPNS3, RPS15A, RGS14, GIMAP4,
HLA-DRB4, ERG28, HPGD, EEF1A1P5, TOMM6, SRP9, HENMT1, VAMP8, RPL6, RPN2, IDH2, PRSS1, SELENOW, HOXA5, JAML, UQCR10, HLA-DRB5, IK, ATG16L2, ATP6V1G1, EIF4A3, DPH7, H4C8, TMPO, TMEM258,
GCSH, STMN1, CFL1, PLAC8, PCMT1, LST1, H4C6, HPGDS, NREP, LAIR1, GAPDH, RCSD1, COX7A2P2, RBX1, GLOD4, EPHB6, PSMC5, H4C1, RGS2, H4C2, GRB2, CD37, RPL18A, RPL14, EEF1A1,
HYPK, CHRDL1, TXNDC17, AIF1, RPL3, HSD17B10, RPS2, SPINT2, ITM2C, OST4, SYT1, PEDS1, LTB, VMA22, RBM28, ATG3, NLRP2, PCYOX1L, RBM34, RPL29, ECHDC2, MTCH1, PROM1, CMBL, DYNLRB1,
IMP3, ATP5PO, CYBC1, TMEM14EP, MRPS28, DMAC1, CSF3R, PSMD4, RPL31, OSTF1, FCGRT, EIF3L, EGLN1, HNRNPCL1, NDUFA11, LGALS3BP, TXNIP, SELENOH, RAN, HMGN3, VPS4B, POLR1H, AAMP, HTATSF1, EPCAM,
CCT5, H3-3A, HSPD1, IL16, NHERF1, KIT, LSM2, PHGDH, MRPS33, NLE1, SRI, COX5B, STAP1, CLDN15, FABP5P3, HEMGN, IGLL5, CCT8, ZNF706, CCM2, UCP2, RPSA2, DYNLL1, MESD, CDK5RAP3,
RPSA, SNRPD1, CIAO2A, HMGB1, COX7C, EIF2S3B, ALDH6A1, CLDN10, H3-5, PTPRCAP, HINT2, HDDC2, FIS1, OSTC, AHSA1, IMPDH2, NLRP7, RPS29, CSNK2B, GIMAP1, RPL27, NDUFB3, RUVBL2, HIGD2B, APBB1IP,
PSMB3, SLC12A7, H4C3, MDK, FERMT3, CXCR4, SNAPIN, CTCF, ADGRG1, HLA-DQA1, NDUFS3, PARP1, PA2G4, NPC2, BABAM1, CAPG, TUBA1B, GRSF1, HNRNPAB, HLA-DQB2, ABRACL, NIFK, TNFSF13B, LSM6, SNRPD3,
FAM216A, PSMA4, HMOX2, PRDX1, RPL22, ATP5MC3, LSM4, GALNT7, RPS24, DNMT3A, CRYBG1, EXOSC8, SYNGR1, NOP16, LIMS1, RPL26L1, PRSS3P2, TMEM35B, EBNA1BP2, UFC1, PSMB8, SSR2, MRPS12, RAB11A, GMFG,
ISYNA1, HSPA8, EIF3E, MOGS, TMEM14C, RGS19, MRPL18, H4C15, ATP5F1A, NDUFA1, RPS10, PTGR3, RPUSD3, TBC1D10C, MGST2, CNOT7, HNRNPC, ADSL, H4C9, SLC39A3, MYB, LYL1, FYB1, GNG11, PSMF1,
EIF1AY, H4C14, CHST12, HLA-DQA2, RPL5, PIM1, EEF1B2, AKR1A1, TIMMDC1, IL1B, HNRNPM, ATP5IF1, TIMM17B, TUFM, GCNT1, CNPY3, SPATA20, MT-ATP8, GSTP1, ATP5MG, LAPTM4B, TBCA, ALDH16A1, BIVM, CYTL1,
HNRNPCL4, CCT3, CDC42, UBE2L5, ADD3, PSMB10, NUCLEOLIN, OXLD1, ATP5PF, CLTA, TOMM7, MRPL51, ARPC5, ROMO1, TIMM8B, FMC1-LUC7L2, HLA-DQB1, PRMT1, PRDX3, NAXE, UBE2I, MCM3, TTN, APEX1, ATP6V0E1,
NPM1, F2R, RPL26, RPS26, NFE2, ACAP1, PTPRD, METTL26, LDHA, PIH1D1, MAF1, CKAP2, SNRNP70, CDKN1B, SMIM24, MNDA, NDUFA9, ATP5MC1, ESD, MARCKSL1, EIF2AK1, SUCLG2, STARD7, HIGD2A, SRSF2,
H4C12, CCDC141, UROD, RALBP1, MIF, HERC2, SOX4, PYCARD, CHCHD7, CHID1, HLA-DRB3, RARS1, RPS19, MARCKS, PPP4C, CBX2, SIRAL2, CLNS1A, MEST, MAGED2, IGLL1, HDAC1, CDK4, LDLRAD2, UBE2L6,
LAIR2, ADA, EXOC1, LPCAT4, HSPB1, PAK1, H4C5, XRCC6, CCT7, NASP, IFTAP, ATP5MGL, PXDN, PSMB5, POLR2F, RPL27A, RALA, PAICS, PRSS3, PPIA, CD52, MYD88, MDH1, NDUFB11, UBE2L3,
CALHM6, NHP2, RNASEH2C, MFNG, NDUFB6, PRPF8, ATXN10, HSBP1, RPLP1, CORO1B, ANP32B, ZFP36L2, LCP1, CD200, GSTK1, RPS3, DUSP1, RPS17, SELL, PDE1A, MRPS18B, EIF2S3, RANBP1, OCIAD2, EXOSC4,
NDUFS7, PRAM1, SERPING1, NBDY, METAP2, POLD4, TM7SF3, LSP1, DCAF7, H4C13, COX7A2, BANF1, RPS5, ARHGAP30, HNRNPA1, MRPL16, OPN3, DCAF12, COX6B1, PTK2B, TK2, CDCA7, TUBB, C1QTNF4, CFH,
RPL23A, HP1BP3, TRPV2, FKBP3, CKS1B, RPS28, BCAT1, MT-ND3, MPLKIP, HNRNPCL2, H4C16, CETN3, EID1, CD74, TSPAN3, H4C4, PSMA6, CDC26, FABP5, SNRPF, AREG, GAPT, TMEM14B, HNRNPF, RACK1,
PFN1, SUGT1, SNRPC, DDX23, RPL10A, SELENOF, M6PR, ARL6IP5, ITM2A, UCKL1, FDPS, RPS15, IDH3B, RPL36A, ACTL6A, H4C11, PECAM1, FNTA, RBPMS, CBX1, ZNF428, GIMAP7, RPL24, SLA, TKT,
IL27RA, TBC1D4, COX6A1, SERF2, HNRNPA1L2, ACTR3, RPS25, EVL, ARHGDIB, BASP1, PDCD6, CKLF, C1QBP, ITGA4, SNRPD2, LSG1, RPL38
